oocytes disorganized WBPhenotype:0001925
Caenorhabditis elegans, WormEnrichr library Phenotypes WormBase 2018

Set type: genes associated with a phenotype

Genes (71):
- mog-5 (putative pre-mRNA-splicing factor ATP-dependent RNA helicase mog-5)
- utx-1 (JmjC domain-containing protein)
- K01G5.10 (Haloacid dehalogenase-like hydrolase domain-containing protein 3)
- bud-31 (Protein BUD31 homolog)
- sfa-1 (Branchpoint-bridging protein)
- eif-4A3 (RNA helicase)
- snrp-200 (U5 small nuclear ribonucleoprotein 200 kDa helicase)
- snu-66 (SNU66/SART1 family protein)
- tiar-1 (Cytotoxic granule-associated RNA binding protein tiar-1;RRM domain-containing protein)
- mog-1 (putative pre-mRNA-splicing factor ATP-dependent RNA helicase mog-1)
- ddx-15 (Pre-mRNA-splicing factor ATP-dependent RNA helicase ddx-15;RNA helicase)
- uaf-1 (Splicing factor U2AF 65 kDa subunit)
- mog-2 (putative U2 small nuclear ribonucleoprotein A')
- D1046.18 (uncharacterized protein)
- prp-17 (Pre-mRNA-processing factor 17)
- gut-2 (U6 snRNA-associated Sm-like protein LSm2)
- mog-4 (putative pre-mRNA-splicing factor ATP-dependent RNA helicase mog-4)
- cyn-15 (peptidylprolyl isomerase)
- F37C12.14 (Ovule protein)
- snu-23 (Putative zinc finger matrin-type protein snu-23)
- rnp-2 (RRM domain-containing protein)
- rbmx-2 (RRM domain-containing protein)
- teg-4 (Splicing factor 3B subunit 3)
- mog-7 (GCF C-terminal domain-containing protein)
- syf-2 (Pre-mRNA-splicing factor syf-2)
- wdr-5.1 (WD repeat-containing protein wdr-5.1)
- sluh-7 (Pre-mRNA-splicing factor SLU7)
- hsp-90 (Heat shock protein 90)
- isy-1 (Protein isy-1)
- rpl-4 (Large ribosomal subunit protein uL4)
- tcer-1 (Transcription elongation regulator 1;WW domain-containing protein)
- cfim-2 (Cleavage and polyadenylation specificity factor subunit 6;RRM domain-containing protein)
- cacn-1 (Splicing factor Cactin)
- rnp-5 (RRM domain-containing protein)
- prp-18 (Pre-mRNA-splicing factor 18)
- chp-1 (Cysteine and histidine-rich domain-containing protein 1)
- Y65B4A.8 (Cytidyltransferase-like domain-containing protein)
- snr-6 (putative small nuclear ribonucleoprotein E)
- mpk-1 (Mitogen-activated protein kinase mpk-1)
- prp-4 (Pre-mRNA processing factor 4 (PRP4)-like domain-containing protein)
- set-16 (PHD-type domain-containing protein)
- sftb-1 (Splicing factor 3B subunit 1 domain-containing protein)
- sap-49 (Splicing factor 3B subunit 4)
- ncbp-2 (Nuclear cap-binding protein subunit 2)
- rab-18 (Ras-related protein Rab-18)
- ddx-23 (putative ATP-dependent RNA helicase DDX23)
- car-1 (Protein LSM14 homolog car-1)
- K09E4.1 (Protein kinase domain-containing protein)
- rnf-113 (putative E3 ubiquitin-protein ligase rnf113)
- cyn-4 (Peptidyl-prolyl cis-trans isomerase 4)
- lsm-5 (U6 snRNA-associated Sm-like protein LSm5)
- ser-3 (G-protein coupled receptors family 1 profile domain-containing protein)
- prp-39 (Pre-mRNA-processing factor 39)
- rbm-22 (Pre-mRNA-splicing factor RBM22)
- stip-1 (Septin and tuftelin-interacting protein 1 homolog;Tuftelin interacting protein N-terminal domain-containing protein)
- rog-1 (IRS-type PTB domain-containing protein)
- vbh-1 (RNA helicase)
- smr-1 (Tudor domain-containing protein)
- hrpu-1 (B30.2/SPRY domain-containing protein)
- prp-31 (U4/U6 small nuclear ribonucleoprotein Prp31)
- mtr-4 (mRNA transport homolog 4)
- prp-21 (uncharacterized protein)
- rnp-6 (Poly(U)-binding-splicing factor rnp-6)
- yju-2 (Splicing factor YJU2)
- rps-2 (Small ribosomal subunit protein uS5)
- prp-9 (Matrin-type domain-containing protein)
- cus-2 (17S U2 SnRNP complex component HTATSF1)
- smu-1 (Smu-1 suppressor of mec-8 and unc-52 protein)
- dhc-1 (Dynein heavy chain, cytoplasmic)
- lsm-7 (U6 snRNA-associated Sm-like protein LSm7)
- dxbp-1 (DNA/RNA-binding protein Kin17 WH-like domain-containing protein)
